Organism: Homo sapiens
Source: Harmonizome dataset GO Biological Process Annotations 2015
Set type: biological process

Genes (125):
A3GALT2, A4GALT, ACER1, ACER2, ACER3, AGK, ALDH5A1, ALOX12B, ALOXE3, ARSA, ARSB, ARSD, ARSF, ARSG, ARSH, ARSI, ARSJ, ARSK, ARSL, ARV1, ASAH1, ASAH2, B4GALNT1, BAX, CERK,
CERS1, CERS2, CERS3, CERS4, CERS5, CERS6, CERT1, CLN3, CLN6, CLN8, CREM, CSNK1G2, CTSA, DEGS1, DEGS2, ELOVL1, ENPP7, FA2H, GAL3ST1, GALC, GBA1, GBA2, GBA3, GLA, GLB1,
GM2A, HACD2, HEXA, HEXB, HTRA2, ITGB8, KDSR, KIT, LARGE1, NAGA, NEU1, NEU2, NEU3, NEU4, NSMAF, ORMDL1, ORMDL2, ORMDL3, P2RX1, P2RX7, PLA2G15, PLPP1, PLPP2, PLPP3, PPM1L,
PPP2CA, PPP2R1A, PPT1, PRKD1, PSAP, PSAPL1, SAMD8, SERINC1, SERINC2, SERINC3, SERINC5, SFTPB, SGMS1, SGMS2, SGPL1, SGPP1, SGPP2, SMPD1, SMPD2, SMPD3, SMPD4, SMPDL3A, SMPDL3B, SPHK1, SPHK2,
SPNS2, SPTLC1, SPTLC2, SPTLC3, SPTSSA, SPTSSB, ST3GAL5, ST6GALNAC3, ST6GALNAC5, ST6GALNAC6, ST8SIA1, ST8SIA2, ST8SIA3, ST8SIA4, ST8SIA5, ST8SIA6, STS, SUMF1, TEX2, TH, TLCD3B, UGCG, UGT8, VAPA, VAPB

Gene list: sphingolipid metabolic process
The chemical reactions and pathways involving sphingolipids, any of a class of lipids containing the long-chain amine diol sphingosine or a closely related base (a sphingoid). (Gene Ontology, GO_0006665)
Link: http://amigo.geneontology.org/amigo/term/GO:0006665
